# LSM11 K562

Organism: Homo sapiens
Source: ENCODE eCLIP, as collected in the RBP Gene Set Collection v1.0
Content: genes whose RNA carries reproducible eCLIP peaks of the protein in the named cell line

Bound RNAs (583):
ZNF326, ADPGK, KCTD15, SENP5, CPNE7, JAG2, DHRS2, PPP1R12A, LINC00355, E2F3, RAB12, ARHGAP4, LRRC8D, RREB1, GRK2, CUX1, MAT2A, CPED1, ELP4, CCT5, LMAN2, MAGI1, KDM5C, ASXL1, CBFA2T3,
FAM178B, ARID1B, CIRBP, RABL6, TMEM163, ZNF623, RRP1B, SLC38A4-AS1, IGF2BP3, PTOV1, SNHG9, ZFYVE28, CACUL1, CD81, RERE, H2BC13, FASN, DGCR2, LINC01169, SQSTM1, IER2, H2AC7, AIG1, RNF2, TCIRG1,
BCL6, COA1, GAK, MYH10, RHOBTB3, CALN1, POLRMT, LRCH4, MNMIP1, TUSC3, COG5, BRD8, PIK3CB, AJM1, PDCD6-AHRR, FBRS, BSG, FGFR3, PNCK, H2AC11, FDPS, KMT2D, UBE2J2, RRP1, KIF22,
JMJD7, GET4, MIR142HG, RAVER1, KLHL3, KEL, PIP5K1C, MED12, SEC31A, ASIC4, PPIL2, TSPAN17, H3C12, H1-2, BRD2, ACAP3, OXR1, B4GALT5, NUBP2, MAN2C1, CPSF6, PRKAR2B, GTF2I, TOM1L2, XPR1,
MTMR10, LINC02476, AMH, SEMA4C, PTBP1, LINC02754, TESC, PPP6R2, GGT7, ENOSF1, NAA50, RBM38, SCARNA14, MLXIP, PKN2, ADIPOR2, PC, QPRT, CBX5, AKT1, BPHL, SUN1, ICE2, RHOT2, KCNH2,
ERF, HOXB-AS3, RPL23, USP54, ZNF638, MICALL2, EDF1, SCARNA10, HGS, ANP32A, CLTCL1, REXO1, ERP27, GATA1, ZBTB35, MACROH2A1, SETD5, TAOK1, ANK1, GMPR, GABRE, WNK1, TRMT2A, RPL13, CCNL1,
HES1, MIR17HG, PLEKHB2, TAS2R14, E2F1, VAMP2, PIAS4, LONP1, TOR4A, MIR210, H2BC4, UBALD1, YWHAH, WDPCP, UNKL, MRTFB, SETBP1, HSPA9, ZBTB7A, LUC7L2, LARP1, SFI1, MRFAP1L2, PCGF3, HNRNPF,
KDM4B, SRBD1, APAF1, CPNE1, ARFRP1, RNU7-19P, ISYNA1, DDX6, STEAP1B, IQGAP3, PKN3, DPP7, NSD2, LINC02432, RPL41, KIFAP3, GATA2-AS1, PDCD6, TATDN2, ADK, AGAP3, EMSY, ADCK5, ELOF1, NCBP2,
HMGA1, FSBP, TAF4, ATAD3B, LTBP4, VEGFA, RNF24, SEH1L, LMNA, CDKAL1, NBEAL2, RNU7-1, EIF1AX, YWHAZ, CTSA, CAPN15, XRCC2, RNF115, TCF3, EIF3E, NR2F2-AS1, ATG16L1, TXNRD2, FBRSL1, TOP3B,
SNHG12, EMD, CLASRP, HNRNPUL1, MIR3681HG, C1QBP, LMBR1, ADAMTSL4, CTBP2, FNBP4, PKD1P6, NDUFV3, SLC11A2, SAE1, ARL6IP4, SCRIB, FUS, EDEM3, PRR4, SMYD3, RANBP1, LINC02100, EML3, UBE2D2, DOT1L,
USP28, AKAP17A, PRSS21, NUP98, NDUFS7, DHX33, MSH2, EIF4A1, NSUN3, CCDC26, CHST11, LUC7L, MIER2, RASSF1, PABPN1, XRN2, DTL, MCL1, TMEM74B, C1QTNF12, PTMA, ZNF787, ARF1, FASTKD4, SIRAL2,
SCAF8, OSGEP, PHC3, SDF4, RPL36A, DUXAP9, ZNF316, B3GAT3, PLXND1, RPS10-NUDT3, TELO2, NDUFA5, CLCN7, RNU6-45P, FMC1-LUC7L2, OAZ1, SGTA, LINC01194, CYBA, EZH2, PRH1, GABRG3, IRF3, NCAPD2, PPP1R37,
PPP6R1, ST3GAL1, GTF2A1, ANKRD11, RHEB, RFC1, LINC01089, WDR6, CWF19L1, LAMTOR4, UBC, NDUFV1, HAGHL, INPPL1, KMT5A, PKD1P6-NPIPP1, FASTKD5, RXRA, MAFG, PTPRS, RCL1, H2BC5, PRKCB, RHOF, C12orf57,
C19orf25, LINC03009, FOXK1, RNF126, KAT2A, ITPR1, DENND1A, NUDT3, DVL1, ELOVL1, NDUFAF6, AFF4, PKD1, RPS6KB2, PIM3, H2BC11, PLEKHM2, RBM14, DNM2, RBM14-RBM4, LDB1, ZNF277, MIR142, MCM9, NARF,
CDH24, SBNO2, PLCXD3, RPL36A-HNRNPH2, HMBOX1, PCGF3-AS1, GSE1, CDC25B, NFE2L2, CTBP1, JMJD7-PLA2G4B, TBC1D5, KRT8, MAN2A2, CRTC1, RNU6-46P, CCDC43, TCF25, TBCD, FBXL15, PIEZO1, H3C4, ARFGAP2, AURKAIP1, EP400,
CAMTA1, DDX5, OPLAH, MYZAP, NAA10, FAAP20, MIR210HG, HOXB7, HOXB9, H2BC21, MYL6, MAD1L1, MTCL2, DHX9, SCARNA2, MAPK12, BMP2K, NCKAP1, MARK4, CPPED1, SSBP4, CYBC1, C1QTNF3-AMACR, SLC38A10, RGL2,
ACTB, RAD54B, ADARB1, ZNF587B, PDLIM1, HS1BP3, PHB2, PPP2R5C, ICAM5, PPP1R12C, RNF166, HERC1, ACADVL, ABO, TNPO2, CD2AP, SNRNP70, STAT5A, SRRM2, UBOX5, CLNS1A, RENO1, WWC2, SP140, OGT,
PHF14, ZCCHC7, UNC13D, ACADM, GANAB, MAPK8IP3, TWSG1, SOS1, GOLGA8A, POLL, ZFPM1, TERC, SREBF1, LMNB1, NOL4L, LINC00470, MNAT1, STXBP2, GRIPAP1, H4C5, OGDH, SNHG22, PHF1, PIGQ, PNN,
BCOR, SMCHD1, UBAC1, BCYRN1, METTL3, RPS15A, NFIC, MIR23AHG, H2BC8, TIPIN, STRN4, RNU6-9, AFF1, ARVCF, PTBP2, THAP9-AS1, KIFC1, PGGHG, TLE5, FAR2P4, LAMA5, EEF1D, TIMM13, RNU7-10P, SYNCRIP,
DYNC1H1, MIR3667HG, SLC25A37, SKIC2, CBX4, AGAP1, H2BC15, GAD1, CCNL2, PHRF1, SKI, DAZAP1, CDC45, PHKB, SMC3, HDAC10, KHDC4, IFRD2, NCLN, DCAF6, RNU6-6P, SLC3A2, PPP4R2, H4C2, RANGAP1,
TMBIM1, YPEL3, ZNF197, DGKQ, RECQL4, SLC7A5, GCOM1, FKBP2, LY6G5B, NDUFS8, U2AF2, RBM26, DCXR, COL18A1, RSRC2, HOXB-AS1, ABHD17A, MXD4, BCL2L2-PABPN1, GATD1, NDUFS6, SMG5, DRD4, SMIM14, NRDC,
ZEB2, RANBP9, SNX9, FAM229A, RNU6-32P, DUS3L, LINC01088, CSNK1G2, B4GALNT4, LINC00243, BIRC6, EIF1B-AS1, YJEFN3, SLC39A7, SENP3-EIF4A1, CENPT, USP48, EGFL7, SLC19A1, INTS11, CDC25A, NPLOC4, PSMD13, PLK1, VPS28,
CCDC9, UBE2E1, ZNF276, CCNG2, ITPRID2, BABAM1, COMT, ATP2B4, SCARNA17, KANSL1, SIRT7, C1orf174, NACC2, SAP25, CDYL, H2AC8, H2AC13, ARID3A, PIN1, RARA, ANKRD52, TFRC, GPI, MOGS, RAC3,
TMEM91, CAPZA1, STK11, PPIL4, SPEN, ATRX, YDJC, TMC6
